Organism: Homo sapiens
Source: DSigDB
Evidence: ChEMBL activity

Targets (4):
- DRD1 (dopamine receptor D1): Potency 15848.9 nM
- EHMT2 (euchromatic histone lysine methyltransferase 2): Potency 16833.6 nM; Potency 4466.8 nM
- MAPT (microtubule associated protein tau): Potency 3162.3 nM
- MPHOSPH8 (M-phase phosphoprotein 8): Potency 7943.3 nM

Compound: SU 5416
